GO term: choline transmembrane transporter activity
Species: Gallus gallus
Database: Gene Ontology annotations
Description: Enables the transfer of choline from one side of a membrane to the other. Choline (2-hydroxyethyltrimethylammonium) is an amino alcohol that occurs widely in living organisms as a constituent of certain types of phospholipids and in the neurotransmitter acetylcholine.
Identifier: GO:0015220
Synonyms: choline permease activity
Parent terms: is a transmembrane transporter activity
Child terms with annotated genes: choline:sodium symporter activity (2)
Aspect: molecular function
Evidence codes: IBA biological aspect of ancestor; IEA electronic annotation

Genes annotated directly (1):
- SLC44A1 (solute carrier family 44 (choline transporter), member 1): enables, IBA; IEA

Genes annotated directly: enables, IEA (10):
SLC44A5, SLC5A7, SLC35F3, FLVCR2, TATDN3, SLC25A48, SLC22A3, LOC428094, SLC35F5, SLC35F2
